Derlin-1 retrotranslocation complex
Danio rerio, Gene Ontology annotations

A protein complex that functions in the retrotranslocation step of ERAD (ER-associated protein degradation), and includes at its core Derlin-1 oligomers forming a retrotranslocation channel.

Identifier: GO:0036513
Synonyms: Derlin-1 complex; Derlin-1 protein dislocation complex; Derlin-1 retro-translocation complex; Derlin-1 retrotranslocon; ERAD protein dislocation complex
Parent terms: is a membrane protein complex; is a endoplasmic reticulum protein-containing complex; part of endoplasmic reticulum membrane
Aspect: cellular component
Evidence codes: IBA biological aspect of ancestor

Genes annotated directly (1):
- selenos (selenoprotein S): part of, IBA
